Organism: Homo sapiens
Source: KEA3, STRING library
Content: functional partners from STRING

Associated proteins (1700):
PARN, PARP2, MCM3, HSF4, RAD54L, ATG4A, RHOBTB2, ACOT7, PPM1E, NUF2, SAAL1, RHEB, CPEB4, YWHAE, TIPIN, MCM8, MYC, DUSP1, MYL11, CABP5, CDKN2B, MRPS22, ESR1, AKT1, CDK18,
ATR, CENPK, ASB13, ATP2C2, RIT1, MAPK3, MAP3K1, DNAH9, FBXO5, DEPDC1B, PDGFRA, NIPBL, ABCG2, ACVR2A, A1BG-AS1, HDAC2, PRDX1, NAP1L1, TTK, CYCS, IMP4, ERN2, RHOJ, ARL8B, ATIC,
PPP2R5B, TMPO, NEK2, HPCAL1, CSK, DCAF11, RHOH, PIK3CA, NFKBIZ, PPP2R2A, ASB1, BCL2L14, TRAF4, SNRK, SAE1, CNTRL, PAK4, CENPP, CIB3, ZAP70, LMNB1, BCCIP, BOLL, RORA, EFCAB3,
MYL1, USP10, THEMIS2, XRCC6, NOP58, PKDCC, SYK, SFTPD, MAP3K19, ACTB, PRIM2, MUSK, ATP8A1, HNRNPA1, CDC42BPG, CCT5, PDIK1L, PASK, CHUK, DUT, CASP2, ACTR3B, EPHA10, VSNL1, HDAC3,
PKMYT1, ATP2A1, FYN, RHOT2, ANKEF1, SNX21, SRPK1, MATK, RUVBL1, ALK, SOX3, PDE6A, HSPA4, NEK6, MLKL, ACSL3, ABTB1, RASD2, FOXD1, CHRAC1, CDC16, CBX2, E2F2, LRRK2, SRSF5,
CDCA3, ASPM, CDC25B, ARL1, RBL1, THYN1, PCLAF, RAD54B, FOXO3, CCNA1, KLHDC2, TBC1D2B, EFCAB13, EXOSC9, SEC23A, RAF1, RIPK4, DIRAS2, GLI1, MTOR, LY6E, NUP37, ATAD5, DSTYK, SRC,
SMC2, SOD2, ANKRD44, ATP10A, LRRK1, PSMC3IP, ATP11A, TXNIP, DST, SMC4, BUB1B, ARHGAP10, ACVR1, ARHGAP42, AK3, PPIH, RANBP1, PRKAR2A, HJURP, NES, TBC1D30, CCT3, METAP2, ASB4, ANKRD36,
CMC2, EGF, SEC23B, AURKB, RPA1, XRN1, TAB1, CLK4, ANKS1A, HLF, EFCAB11, PPP2R5A, PPP1R3F, TOMM34, DUSP14, BLK, CCNG2, SNRPC, GART, NARS2, HPCA, CASKIN2, ANKRD46, ESCO2, MARK3,
PPP1CA, DUSP19, MGMT, RAD21L1, POLQ, RAP2B, TIMELESS, MAST1, PPAT, PRKCQ, MAPK1, SOX11, OLIG2, KSR2, PRKACG, RAD17, LRRC46, DUSP16, PTPDC1, CCNE2, PIK3C2G, PNPLA7, HDAC9, MST1R, TRA2B,
RMI2, RAB39A, KLHDC10, RAB39B, ARL11, ANKRD39, AQR, ANKMY2, ANXA5, FBXO43, MAP3K3, SKA2, VDAC1, RBM34, FOXM1, DNAJC27, ARHGAP19, ASF1B, CORO1B, RALY, ANKRD30A, PCNA, PRPSAP1, CAB39, PSRC1,
GABRP, PLEKHH2, NCAPD3, PPP1R42, CHP2, NFKB2, PTK7, FANCG, MASTL, ROR2, HNRNPC, HELLS, ANKRD62, GATA3, ASB16, MPHOSPH8, ACTG1, CDKN1A, SFN, IRAK1, PI4KA, ZSCAN10, HAUS6, NEMP1, SRPK3,
PLRG1, CLXN, CDT1, YBX1, BMX, GAPVD1, FEN1, BRIP1, MAP3K9, FBXL19, KIF20B, ELMO3, DUSP12, ZP4, SH3PXD2B, GINS3, PPP1R12C, CASP3, ARL4D, DNMBP, SACK1D, GGH, CCNE1, MAPKAPK5, GMNN,
SUZ12, TNNC1, SIX1, TRIP13, RIC1, AGR3, DUSP18, AKT2, HDAC6, ILKAP, RMI1, NCAPG, ANKRD18A, TMSB15A, CPVL, ASCL1, ATP10D, YTHDF2, DUSP2, DUSP23, CHP1, NEIL3, CCNI, DUSP4, SP4,
DNMT1, KIF1C, MYL12A, CDCA5, SSH3, PRKX, PRKAG2, ABL1, PDCL3, CALM2, TGFBR1, GUCA1C, PPM1A, PARP4, LIN9, ZAR1, RAP1A, MAPK13, RRAD, SNRPF, RPS6KA1, LRRIQ3, PDP2, STRADA, FOXC2,
INVS, KIF7, HNRNPCL1, RHOQ, FBXL6, FBXL9P, STOX1, NCBP1, EIF4EBP1, CDC42BPB, LIG1, SNRPA1, ROR1, RAD9B, PIK3CG, AMBRA1, FBXW8, PPP5D1P, FOXR1, RHOG, ANKRD28, TCF19, TANC1, DCAF13, ZNF622,
ATP1A1, ANKRD9, TRIM59, EEF1E1, PRKAR1B, SNX4, HNRNPD, SRMS, TRIP12, CCNG1, EFCAB9, KIF11, CCNB1, RAN, CCNI2, RFXANK, IGF2BP3, INSRR, CDK16, NFKB1, ORC6, FBXL17, UBE2S, CIT, RALA,
MAP3K14, PLK1, DDIAS, PPP2R2D, KNTC1, YWHAZ, UBQLN4, ARF1, DUSP13B, CUL5, NFKBIE, MARK2, STRAP, DNAJA4, KSR1, WDR76, ANKLE1, WDR45, EPHB6, SHH, SLBP, PSMD10, UBC, PRC1, MMS22L,
TANC2, PPIL1, MAPK8, POLA1, SOX5, RPS6KB2, SEPTIN12, ACSL4, TPTE2, ACAT2, EMC1, OCM, ANKRD6, TRNAU1AP, HDAC1, ATP1A4, LPP, SOX2, ULK1, NME2, RAI14, IRAK4, ITGB3BP, MERTK, PDSS1,
RAP2A, STXBP1, ARHGAP11A, TRA2A, NUDT12, SRSF1, BRCA2, DNAJC9, RABGEF1, FUT4, CALN1, CABP4, PKN3, ROCK2, CRISP3, ATAD2, MIB1, NCALD, FEM1A, CDCA7L, MAMDC4, ARL9, POLE, PPM1K, ARL3,
SLK, PIP4K2B, PPM1N, PIF1, PIDD1, TBK1, RHOT1, BMPR1A, PRKG2, DMPK, LIMK2, ARL5C, PSPH, BCAS3, DNAJC8, CEP55, CDKN2A, LRRIQ1, PTTG1, TXNRD1, RUMY3, WNT1, RND3, GTSE1, SH3PXD2A,
ATP2A2, ARL5B, GFM2, RHOU, ATP8B2, CLK2, CD24, HNRNPA3, NUP155, MAK, RHOD, PRKN, SGO1, KIF23, PIK3C2B, PAICS, CRNN, RFC3, SOX9, PIK3CD, CALM3, CILK1, PPP2R5E, BARD1, RAB4B,
RECQL4, MCM4, CSE1L, RNF40, RAP1B, HPCAL4, PPP2CB, HIP1, TEC, RNASEH2A, E2F1, TESK1, FBXL22, GABPB2, HACE1, ANKRD42, KIF21B, BIRC5, MLST8, STK32A, ANKDD1B, E2F7, ZP2, SRPK2, DUSP29,
TOPBP1, H1-5, MYCL, RPS6KB1, FBXL4, TOP2A, CCNO, SOX21, RHPN1, TUBB, KIF24, SNX1, GTF2A1, ANLN, KRAS, CDK4, NUSAP1, NOTCH1, BCL2L12, WDR5B, AKT3, XPO1, PPP1R8, TTF2, IGF1R,
GON4L, ZNF479, MYL3, KDM2A, STK32C, GABPB1, PRKAR2B, ATP11B, FAM184A, TYK2, PIMREG, PRDX3, CENPU, NAP1L5, RTN4RL1, ANP32E, NAP1L6P, TRPA1, MRPL44, PRR11, WDR49, LRRC17, KIDINS220, VAC14, EYA3,
SRSF6, ACTL6A, KRT5, MSI1, THY1, DEK, DIRAS3, MYL9, CDC27, UCHL5, RCC1, CCNB3, CCNC, USH1G, MCM7, ASZ1, PRKAA2, CDCA8, ANK2, SOX6, RHOF, CIRBP, FBXL3, HNRNPA0, ANKRD1,
MET, KDELR1, MYL2, HNRNPDL, ASB10, ARL4A, HAUS8, LTK, PHF2, TCP1, DUSP22, RABEPK, PPM1L, GRIK4, PROM1, GINS2, USP6, USP32, BMPR1B, RHOA, REM1, OXSR1, STYX, RAC2, FASTKD4,
PSMA1, HUS1B, SBNO1, PPEF1, EME1, SPRING1, FBXL16, BRAF, PPP1R16B, CCNB2, POLI, SUV39H2, DNAH3, KIF2C, FOXD3, PSMA7, SPAG5, GLYATL2, BTBD6, ZWILCH, DNA2, SLC2A13, KDELR2, EFTUD2, SCRT2,
RBM3, MPPED2, SPC24, PSMD14, TNNI3K, PBK, RRM1, NCAPH, ANKRD35, ARL10, QSOX2, RACGAP1, TNS2, SET, MGME1, MARK1, ANKS4B, PHF8, TP53, LRRC9, ANKDD1A, SIX2, GRID2IP, PDIA4, PMCH,
RASL10A, TNS4, POU5F1B, PPM1B, DLL4, POU5F1, ULK2, PPP6C, ARL17A, LIN54, NMU, RACK1, ULK4, KIF4B, SNRPD1, ATG4C, CENPM, RABL2B, ATP11C, EIF2S1, ANKHD1, CDKN2D, ASB12, CALML5, FAM111B,
MAP3K15, STIL, ZBTB41, LY6G6F, ISG15, MCM2, DYRK1A, MYCN, NKPD1, OIP5, ESCO1, MMP11, SGK3, PRKG1, TUBA1C, DDX39A, CENPA, PPP1R12A, TRIM49, ANKRD10, ASB14, MYL12B, CCDC170, NTRK2, C4orf46,
SIK1, RAC1, DPF3, BRSK2, DNMT3B, ARL15, DIAPH3, IGF2BP1, MAPK15, TROAP, RND1, FMN2, HK2, UBL4B, AUNIP, KCNIP4, PRKAG3, MAPK4, PDP1, KIF27, RHNO1, ANKRD30BL, NUDT1, NRARP, PPP1R12B,
RIPK1, NUAK1, LIN37, HNRNPA2B1, APIP, BUB1, URAD, TEDC2, WDR13, RCC2, DNAJC6, ATP8A2, EIF2AK4, RASL11B, TMEM167B, GEMIN2, CENPO, DNAJC10, WDR5, FBXO8, VRK1, SULT6B1, E2F3, CSTF2, MCM6,
SGK2, YWHAQ, KIF14, DUSP26, POC1A, RCBTB2, AMN1, DUSP15, H2BC13, CDC25A, FBXL7, BMPR2, HMGCLL1, MACROD2, SHANK2, FANCA, MOS, IGFBPL1, FOXJ2, SUSD3, MTPN, AK2, EXOC6, LONRF2, E2F4,
NCAPG2, CENPS, PPM1G, KANK3, CTTNBP2, SAPCD2, GDF9, SLC1A5, CDC14A, C14orf119, KANK2, YWHAH, CDK12, DYRK3, RCVRN, CDK13, ESPL1, ACVR2B, TK1, ESPN, APOBEC3B, DKC1, MAP3K7, WDHD1, EIF4H,
TONSL, HMMR, POLH, PPP2R5D, NUP107, MYL6B, GFAP, FBXL14, SNX30, HDAC8, CIB4, CCNA2, RERE, SHANK1, LRRCC1, LRRC56, ACVR1B, PPP1R27, FOXA2, TRIM65, CDK17, CENPW, RALYL, ANKRD23, MCM10,
RPP40, CENPF, HSPD1, BTBD3, GUCA1B, ROS1, ERN1, PPM1F, PTEN, CENPQ, H2AX, FEM1B, HSFX1, PUM2, GPN2, PAAF1, PPP2R2B, WDR88, EFL1, MAPK6, CAB39L, MAP3K2, PRKCI, HNRNPCL2, DNAAF11,
MSH6, ARRDC4, PPP1R14B, SPATA21, SSH1, KIF13B, STK32B, CTNNAL1, DLL1, GPI, KANK4, DNAJA1, FOXA1, WDR12, ASB9, RUMY2, PRKACA, ANKRD18B, PRKACB, PSAT1, CEP57, RDM1, SGK1, CDC14B, ATP10B,
WDR38, RHOV, STRADB, ATP2C1, NCS1, AK4, C1orf115, GNL3, KIF4A, KIF21A, UHRF1, CABP2, SRSF10, SKIC8, PLAGL1, ITK, TUBG1, EPHB2, SCRT1, DYRK1B, CIB1, MAPT, CAMKK2, DUSP9, UBE2C,
TBC1D9, DBNL, RHBDL3, CDK15, C9orf40, UBE2T, PRMT5, RIPK3, ELMO2, DRC10, KIF18A, CCDC34, STYXL2, HDAC4, ANKRD16, ANKRD2, MAPKAP1, RASD1, ECT2, OASL, PVALB, HGH1, XRN2, FRK, ULK3,
BORA, PPP2CA, NDC1, HDAC11, ZBTB21, NAA35, KPNA7, CTSV, SPDL1, ZNF804A, NFKBIA, EIF2AK1, RASL12, ANKRD50, CDK8, CKAP2L, PDGFRB, ERAS, DLC1, NFKBID, MAP2K1, NTRK1, RAB2B, MCM9, NUFIP2,
AANAT, CDK2, FNDC5, CCNP, ATP8B3, PRKCE, ASB2, MAPK11, MYO3A, NUP205, BCL3, ANKRD61, CDKN2C, JPT2, CCND1, ASB7, PPM1D, ANKRD17, PAK5, ACVR1C, MAPK7, RAD21, SHMT2, CCNF, LRRC23,
FOXA3, NUAK2, PRKCH, KIFC3, MAPRE2, AIMP2, G2E3, MAP3K20, IKBKE, CPSF3, ANKRD49, HMGB1, STXBP3, FGF2, RAD51, SKP2, RAD51C, CETN1, GRB7, PRKCZ, AHI1, PPP2R5C, IQGAP3, HSPE1, PRKDC,
FOXF2, MIS18A, SPC25, NF1, PDIA6, ATRX, AURKA, KIFC1, TNS1, CCT7, ARL16, DUSP28, FOXO1, IKBKB, GNAZ, CCNJL, EFCAB7, ARF6, POLE2, CFAP52, TERT, NANOG, ANKRD20A3P, CALML6, TBC1D2,
RIPK2, PARP1, TYRO3, DARS2, CNBD2, ARL5A, FAM111A, RNF20, HCK, AHCY, MAD2L2, SEPTIN3, ASB11, CLINT1, ABCF3, FAU, TFCP2, RAB2A, CASKIN1, STXBP2, WDR59, STYXL1, ANKRD55, IRAK2, GRTP1,
ACACA, NME1, PPEF2, PNPLA6, UCK2, PKN2, KCNIP3, RANBP6, BRIX1, HASPIN, HNRNPAB, HMGB2, ANKRD36C, PPP1CC, EPHA7, KPNA2, RRAS, RPS27A, ANKRD20A1, PRIM1, RASL10B, PTK6, HUS1, UHRF2, PCSK9,
LCK, UBD, CDCA7, ANKRD7, CDK19, CCDC90B, TPTE, E2F8, FIRRM, JMJD4, TMEM97, GUCA1A, GAS7, LIMK1, NAP1L3, KIF18B, ANK3, ANKRD60, MYCT1, DUSP7, CDC45, ZP3, AMHR2, KNSTRN, SOX4,
CENPB, EIF4B, CDC25C, DUSP5, NPM1, CCT6A, GSK3A, RBBP4, TRIM23, DUSP21, ARL17B, DHFR, HDAC7, TNKS2, EXOC7, ARAF, MEPE, BAG1, ERCC6L, FBXL12, MTHFD1L, CAMKK1, SKA3, GMPS, PIK3CB,
DNAAF1, TAF5L, PIK3C3, FZR1, ARF3, CDC7, EXOC6B, ARL8A, GINS4, UBB, ANKAR, DUSP3, CPEB1, LRRC43, INTS13, CALML3, TAF5, CKS2, GINS1, DNAJC2, ANKFY1, ARHGAP11B, IDH1, FIGNL1, SSH2,
CDK1, DSN1, GPD1L, ASB8, IFT43, ACVRL1, GPRC5A, ANKRD54, SP3, FEM1C, LRRC61, EDF1, WAC, EIF5A, MCM5, SSRP1, PSMA5, TXN, ZNHIT2, SIK2, ASF1A, PRDX2, GGCT, GSK3B, JAK3,
DRC8, H2AZ2, ANKRD30B, ASB3, FANCI, MIS18BP1, PPP1R7, RPTOR, RAC3, CALB2, TPX2, BIRC6, CENPN, GPD1, RORB, YWHAB, RFC5, CENPT, ELMO1, CTCFL, SURF6, STK38L, PSMB2, GEM, GRAMD4,
HAUS1, MND1, ZWINT, JAK2, SLC2A12, DAZL, RFWD3, ZCCHC7, THEMIS, GAPDH, ESPNL, ATG4D, UBQLN1, EIF4G1, HRAS, MAP2K2, RHEBL1, SBDS, ATP8B4, MYL10, EPHB4, SNRPG, MYL7, DNAL1, WSB1,
RND2, BOLA3, RFC2, SEPTIN9, YWHAG, FKBP10, ECI2, CEP97, LRR1, LMNB2, EPHA5, RAP2C, PPP2R2C, YES1, HNRNPA1L2, RAB12, SNCAIP, PLAAT1, CHAF1B, GATA1, POLA2, ANKRD52, NAP1L4, PPP1R16A, ZNF362,
HMGB3, IRAK3, HAT1, RIT2, MAST3, RAB4A, CDK6, ARHGAP26, ATP2A3, CALB1, SOX13, TESK2, YTHDF1, SCGN, ACACB, MRAS, WSB2, EPHB3, KIF22, NKAPL, CKAP2, PLK4, H1-8, CALM1, PARPBP,
RHOBTB1, ZFAND4, ANKRD29, TESC, CDCA2, ZIM2, EPHA3, KIF15, SGO2, FANCD2, HIPK2, DONSON, RAB3IP, GNE, BOLA2, TSC2, ANKRD20A2P, CCT2, RBBP8, MAP3K11, MTHFD1, PRKAA1, PPP5C, SPO11, FBXL13,
ANKRD37, DNAJA2, WDR90, ANKRD24, ORC1, MAD2L1, RAD18, KNL1, RAD1, SF3B1, FBXO39, POLD2, ADARB2, RAB3IL1, ANKK1, MARK4, CLSPN, BMI1, CDK3, ARF4, CXCR4, PKN1, WEE1, PPP3R1, ASB5,
PIK3C2A, H2AZ1, STK38, DROSHA, MTHFD2, PRKAR1A, DCAF7, ASB15, PFKP, RAB25, HSFX2, ILK, ARL13B, KANK1, UNG, MALRD1, ROCK1, PLK2, H6PD, CDC20, KDM8, ANKRD63, STK3, RAD51AP1, DDX19A,
RASL11A, DAZAP1, MYO1B, POTEF, TYMS, DYRK2, SNX7, MYO3B, KDM2B, FER, MAPK14, CHEK2, ANKRD36B, RRM2, TOP2B, PHLPP2, NTRK3, EPHA2, DTL, BUB3, SHCBP1, AK8, INCENP, USP1, KLHDC9,
CAT, SCUBE2, FLCN, CABP1, MKI67, TMEM130, NSD2, COMMD4, TRRAP, ARRDC3, CABP7, TNKS, CMSS1, CDK14, ERMAP, ANKRD53, CDC42BPA, PPP1CB, SLC2A8, MIB2, PP2D1, PPP3CA, TNNC2, CENPH, TACC3,
MAPRE1, CENPE, DTYMK, POLD1, RERGL, RAD9A, EPHA4, ATM, RUMY1, MYL6, LYN, ANKRD65, CENPL, HDAC5, NME8, WDR45B, RRM2B, PPP3CC, NALCN, ATP8B1, ARF5, DUSP8, FBXL15, RERG, PRKCD,
C5orf47, JUN, DIRAS1, RRAS2, NOSTRIN, MAP3K10, BRSK1, AK9, CALML4, PPP4C, FANK1, RNASEL, NCAPD2, ARHGEF39, VEGFA, PEG3, FNDC9, IARS1, SNRPB, STK35, CDC6, MSH2, ANKS1B, CKS1B, DRC3,
DCLK1, UBBP4, PLK3, UTP11, CIB2, BACH1, TTC28, DSCC1, ARL6, BRCA1, UBL4A, EXO1, RPA3, SLIRP, PDK1, MTFR2, REM2, UACA, PYCR1, ADGRG6, AURKC, TXK, ANKRD66, RABL2A, STMN1,
PPP3CB, YTHDF3, BLM, RALB, MYBL2, TENT2, RAB11A, AIF1, DCPH1, WEE2, DBF4, RANGAP1, EFCAB6, CPLANE2, ARRDC1, FOXC1, CD44, HSF1, EPM2A, RAB14, CTSA, BOLA2B, ATG4B, FBXO42, SIK3,
STK16, PI4KB, RAB42, AIF1L, TTC38, ASB6, ITPKB, GPSM2, NASP, SFXN1, CDC5L, LRP8, SNX2, HSF2, OCM2, DLGAP5, TGFBR2, KCNIP2, ANKS3, PHKA2, RHOBTB3, MAPK12, TUBA1B, OPHN1, MYL4,
KLHDC1, EPHB1, CENPI, RNF43, ZCRB1, HIP1R, DUSP6, ANKRD22, SKA1, KDM7A, SLC2A10, CDCA4, KIF2A, TNS3, SUCLG2, TEN1-CDK3, MAP2K5, ANKRD27, TICRR, SNX8, CTPS1, TRAIP, WDR27, PRKAB1, ANKS6,
PRKAB2, FANCB, GAS2L3, ASB18, PGR, ZNF217, RAD23B, EZH2, RHOB, CETN3, CDKN3, MCOLN2, EMC4, NFYC, CKAP5, INSR, PRDX4, PTTG2, ARL4C, EPHA1, EPHA6, CHTF18, ERBB2, RAD23A, PDPK1,
RBBP7, KIF20A, RAB11B, CDC42, ARL6IP1, PRKAG1, DDX21, ARRDC2, NAP1L2, BTK, ABL2, LRRC49, NEK9, ANK1, ARL14, EED, ANKRD26, SOX1, ANKRA2, SLC2A6, HDAC10, DICER1, FES, WDR31, ATP6V1A,
SRSF4, CCDC144A, ANKRD20A4P, TRIP6, NRAS, PUS3, AXL, AUH, JAK1, ARRDC5, EPHA8, CETN2, XPO5, MAP3K5, GAK, VEPH1, RFC4, MYL5, PSMG1, STK39, MAP3K21, SMG1, SRSF12, MBP, ZNF695,
SNRPE, DEPDC1, PPP3R2, DUSP10, MAGI1, SEZ6L, SLF1, CIP2A, ORC5, AK7, PLAUR, CHAF1A, NFKBIB, CHEK1, ZNF367, FGR, RUMY4, TARS1, KCNIP1, ZBTB24, RHOC, LRGUK, NDC80, PPTC7, PPIE

Kinase: MELK (maternal embryonic leucine zipper kinase)
